Organism: Homo sapiens
Source: Harmonizome dataset HMDB Metabolites of Enzymes
Set type: metabolite
Association: protein-metabolite associations by manual literature curation
Measurement: association by literature curation

Genes (34):
- APOA1 (apolipoprotein A1)
- APOA4 (apolipoprotein A4)
- APOA5 (apolipoprotein A5)
- APOB (apolipoprotein B)
- APOC3 (apolipoprotein C3)
- APOE (apolipoprotein E)
- CD36 (CD36 molecule (CD36 blood group))
- CEL (carboxyl ester lipase)
- CES1 (carboxylesterase 1)
- CETP (cholesteryl ester transfer protein)
- CPT1A (carnitine palmitoyltransferase 1A)
- CPT1B (carnitine palmitoyltransferase 1B)
- CPT2 (carnitine palmitoyltransferase 2)
- DGAT1 (diacylglycerol O-acyltransferase 1)
- DGAT2 (diacylglycerol O-acyltransferase 2)
- LIPA (lipase A, lysosomal acid type)
- LIPC (lipase C, hepatic type)
- LIPE (lipase E, hormone sensitive type)
- LIPF (lipase F, gastric type)
- LIPG (lipase G, endothelial type)
- LPL (lipoprotein lipase)
- MGLL (monoglyceride lipase)
- MOGAT1 (monoacylglycerol O-acyltransferase 1)
- MOGAT2 (monoacylglycerol O-acyltransferase 2)
- MOGAT3 (monoacylglycerol O-acyltransferase 3)
- MTTP (microsomal triglyceride transfer protein)
- P4HB (prolyl 4-hydroxylase subunit beta)
- PLB1 (phospholipase B1)
- PNLIP (pancreatic lipase)
- PNLIPRP1 (pancreatic lipase related protein 1)
- PNLIPRP2 (pancreatic lipase related protein 2 (gene/pseudogene))
- PNPLA3 (patatin like domain 3, 1-acylglycerol-3-phosphate O-acyltransferase)
- PNPLA4 (patatin like domain 4, phospholipase and triacylglycerol lipase)
- SLC27A1 (solute carrier family 27 member 1)

Set: TG(15:0/20:5(5Z,8Z,11Z,14Z,17Z)/20:1(11Z))
Link: http://www.hmdb.ca/metabolites/HMDB43724
